Gene set: Middle East Respiratory Syndrome
Species: Homo sapiens
Database: Enrichr library DisGeNET
Set type: genes associated with a disease
Resource: https://www.disgenet.org

Genes (14):
- DPP4 (dipeptidyl peptidase 4)
- CTSL (cathepsin L)
- GPER1 (G protein-coupled estrogen receptor 1)
- SPECC1 (sperm antigen with calponin homology and coiled-coil domains 1)
- SARS1 (seryl-tRNA synthetase 1)
- ATP1A1 (ATPase Na+/K+ transporting subunit alpha 1)
- IFNA1 (interferon alpha 1)
- IFNA13 (interferon alpha 13)
- MERTK (MER proto-oncogene, tyrosine kinase)
- CDSN (corneodesmosin)
- VTN (vitronectin)
- ADA (adenosine deaminase)
- TNF (tumor necrosis factor)
- PPP1CA (protein phosphatase 1 catalytic subunit alpha)
